Gene list: NON RARE IN EUROPE: Age-related macular degeneration ORPHA:279
Species: Homo sapiens
Database: Enrichr library Orphanet Augmented 2021
Set type: genes associated with a disease
Resource: http://www.orphadata.org/

Genes (107):
- CCN2 (cellular communication network factor 2)
- LTBP2 (latent transforming growth factor beta binding protein 2)
- VCAM1 (vascular cell adhesion molecule 1)
- CFB (complement factor B)
- PDGFRA (platelet derived growth factor receptor alpha)
- TNS1 (tensin 1)
- CRYAB (crystallin alpha B)
- CCDC80 (coiled-coil domain containing 80)
- FSTL1 (follistatin like 1)
- PODN (podocan)
- CXCL12 (C-X-C motif chemokine ligand 12)
- ABCA4 (ATP binding cassette subfamily A member 4)
- PLSCR4 (phospholipid scramblase 4)
- COL4A1 (collagen type IV alpha 1 chain)
- PALMD (palmdelphin)
- CX3CR1 (C-X3-C motif chemokine receptor 1)
- PXDC1 (PX domain containing 1)
- TEK (TEK receptor tyrosine kinase)
- TNS2 (tensin 2)
- LUM (lumican)
- ACOX2 (acyl-CoA oxidase 2)
- C6 (complement C6)
- LAMB2 (laminin subunit beta 2)
- PROS1 (protein S)
- ADH1A (alcohol dehydrogenase 1A (class I), alpha polypeptide)
- ISLR (immunoglobulin superfamily containing leucine rich repeat)
- ADGRF5 (adhesion G protein-coupled receptor F5)
- SERPING1 (serpin family G member 1)
- SVEP1 (sushi, von Willebrand factor type A, EGF and pentraxin domain containing 1)
- SEC16B (SEC16 homolog B, endoplasmic reticulum export factor)
- COPZ2 (coat protein complex I subunit zeta 2)
- FBN2 (fibrillin 2)
- BICC1 (BicC family RNA binding protein 1)
- FBN1 (fibrillin 1)
- IGFBP7 (insulin like growth factor binding protein 7)
- PTPRM (protein tyrosine phosphatase receptor type M)
- IL33 (interleukin 33)
- EFEMP1 (EGF-like fibulin extracellular matrix protein 1)
- PARVA (parvin alpha)
- COL3A1 (collagen type III alpha 1 chain)
- C1R (complement C1r)
- POSTN (periostin)
- ABCA8 (ATP binding cassette subfamily A member 8)
- DAB2 (DAB adaptor protein 2)
- MEDAG (mesenteric estrogen dependent adipogenesis)
- TIMP3 (TIMP metallopeptidase inhibitor 3)
- SYNPO (synaptopodin)
- FN1 (fibronectin 1)
- HMCN1 (hemicentin 1)
- ADGRL4 (adhesion G protein-coupled receptor L4)
- MMP2 (matrix metallopeptidase 2)
- TM4SF1 (transmembrane 4 L six family member 1)
- ADH1B (alcohol dehydrogenase 1B (class I), beta polypeptide)
- ECM2 (extracellular matrix protein 2)
- CFH (complement factor H)
- EHD2 (EH domain containing 2)
- AOX1 (aldehyde oxidase 1)
- BGN (biglycan)
- COL5A2 (collagen type V alpha 2 chain)
- SRPX2 (sushi repeat containing protein X-linked 2)
- CALD1 (caldesmon 1)
- AGTR1 (angiotensin II receptor type 1)
- IL1R1 (interleukin 1 receptor type 1)
- FIBIN (fin bud initiation factor homolog)
- C9 (complement C9)
- ARMS2 (age-related maculopathy susceptibility 2)
- FAM114A1 (family with sequence similarity 114 member A1)
- FAP (fibroblast activation protein alpha)
- FMOD (fibromodulin)
- COL1A1 (collagen type I alpha 1 chain)
- LAMA2 (laminin subunit alpha 2)
- HTRA1 (HtrA serine peptidase 1)
- IGFBP3 (insulin like growth factor binding protein 3)
- NNMT (nicotinamide N-methyltransferase)
- C3 (complement C3)
- COL14A1 (collagen type XIV alpha 1 chain)
- LMOD1 (leiomodin 1)
- C1QTNF5 (C1q and TNF related 5)
- LAMA4 (laminin subunit alpha 4)
- SERPINA3 (serpin family A member 3)
- OLFML3 (olfactomedin like 3)
- EDNRA (endothelin receptor type A)
- EPAS1 (endothelial PAS domain protein 1)
- DPT (dermatopontin)
- DCN (decorin)
- TMEM47 (transmembrane protein 47)
- NTN4 (netrin 4)
- COL4A2 (collagen type IV alpha 2 chain)
- COL16A1 (collagen type XVI alpha 1 chain)
- PAMR1 (peptidase domain containing associated with muscle regeneration 1)
- MXRA5 (matrix remodeling associated 5)
- ABI3BP (ABI family member 3 binding protein)
- OSMR (oncostatin M receptor)
- CCN4 (cellular communication network factor 4)
- SNAI2 (snail family transcriptional repressor 2)
- PLPP3 (phospholipid phosphatase 3)
- COL1A2 (collagen type I alpha 2 chain)
- ANGPTL2 (angiopoietin like 2)
- C1QTNF1 (C1q and TNF related 1)
- SULF1 (sulfatase 1)
- C1S (complement C1s)
- PPP1R3C (protein phosphatase 1 regulatory subunit 3C)
- COL12A1 (collagen type XII alpha 1 chain)
- FBLN5 (fibulin 5)
- CFI (complement factor I)
- TCIM (transcriptional and immune response regulator)
- ITGA1 (integrin subunit alpha 1)
